# leprosy, multibacillary; leprosy, paucibacillary

Organism: Homo sapiens
Source: Harmonizome dataset GAD Gene-Disease Associations
Set type: disease
Association: gene-disease associations curated from genetic association studies
Measurement: genetic association by data aggregation from genome-wide association and other genetic association studies

disease cluster belonging to disease group infection (Genetic Association Database)

Genes (9):
- HLA-DRB1 (major histocompatibility complex, class II, DR beta 1)
- LACC1 (laccase domain multifunctional purine nucleosidase 1)
- SLC11A1 (solute carrier family 11 member 1)
- CCDC122 (coiled-coil domain containing 122)
- NOD2 (nucleotide binding oligomerization domain containing 2)
- TNFSF15 (TNF superfamily member 15)
- APOH (apolipoprotein H)
- LRRK2 (leucine rich repeat kinase 2)
- RIPK2 (receptor interacting serine/threonine kinase 2)
